renal adenoma
Drosophila melanogaster, Alliance of Genome Resources disease annotations

Identifier: DOID:2697
Synonyms: renal cell adenoma
Parent terms: is a kidney benign neoplasm; is a adenoma
Evidence codes: IEA electronic annotation

Associated genes (1):
- ATP7 (ATP7): implicated via orthology, IEA based on Atp7b (Rno)
